Organism: Mus musculus
Source: Rat Genome Database disease ontology annotations
Evidence codes: IDA direct assay; ISO sequence orthology

Genes annotated directly (2):
- Cd40 (CD40 antigen): ISO from ClinVar PMID:25741868
- Cd40lg: ISO from OMIM; ISO from ClinVar PMID:10366125; ISO PMID:15358621; 3 more | disease progression, IDA PMID:21841160

Further genes annotated to more specific terms (1):
Ikbkg

Disease: CD40 ligand deficiency
A combined T cell and B cell immunodeficiency that is a X-linked immunodeficiency with hyperimmunoglobulin M (XHIM) affecting isotype switching and is caused by the absence of CD40 ligand which is normally expressed on activated CD4+ T cells. Individuals with this mutation are unable to switch from IgM to IgG, IgA and IgE.
Identifier: DOID:0060022
Synonyms: HIGM1; HIGM1 syndrome; HIGM1 syndromes; HIGMX-1; hyper-IgM immunodeficiency syndrome, type 1; Hyper IgM Syndrome 1
Parent terms: is a X-linked recessive disease; is a hyperimmunoglobulin syndrome; is a combined T cell and B cell immunodeficiency
Child terms with annotated genes: ectodermal dysplasia and immunodeficiency 1 (1)
